Organism: Homo sapiens
Source: miEAA, miRTarBase mature

microRNAs (2):
hsa-miR-26b-5p hsa-miR-335-5p

microRNA set: CRYGC
